Lubinsky syndrome
Homo sapiens, Enrichr library Rare Diseases AutoRIF Gene Lists

Set type: genes associated with a disease
Resource: https://amp.pharm.mssm.edu/geneshot/

Genes (13):
MSH6 TRPS1 FGR CD4 MSH2 KCNJ6 DSCR4 PMS2 RUNX2 MLH1 APC FAM20C FAM20A
